Organism: Homo sapiens
Source: Harmonizome dataset Kinase Library Serine Threonine Kinome Atlas
Set type: kinase
Association: substrate-kinase associations from high-thorughput phosphoproteomics data
Measurement: protein phosphorylation by PSPA

Genes (100):
- ZFYVE26 (zinc finger FYVE-type containing 26)
- ZNF106 (zinc finger protein 106)
- EP400 (E1A binding protein p400)
- TBX15 (T-box transcription factor 15)
- NCF1 (neutrophil cytosolic factor 1)
- SON (SON DNA and RNA binding protein)
- TOR4A (torsin family 4 member A)
- SACK1E (scaffolding CK1 anchoring protein E)
- TRPS1 (transcriptional repressor GATA binding 1)
- MYO7B (myosin VIIB)
- DTL (denticleless E3 ubiquitin protein ligase adapter)
- RPL13A (ribosomal protein L13a)
- ACIN1 (apoptotic chromatin condensation inducer 1)
- SIRT1 (sirtuin 1)
- CDK18 (cyclin dependent kinase 18)
- CDK13 (cyclin dependent kinase 13)
- CDK17 (cyclin dependent kinase 17)
- ITGB3BP (integrin subunit beta 3 binding protein)
- TPX2 (TPX2 microtubule nucleation factor)
- LEMD2 (LEM domain nuclear envelope protein 2)
- HEXD (hexosaminidase D)
- KAT7 (lysine acetyltransferase 7)
- TRA2A (transformer 2 alpha homolog)
- PDE3A (phosphodiesterase 3A)
- RELL1 (RELT like 1)
- ARHGEF40 (Rho guanine nucleotide exchange factor 40)
- ARPC5 (actin related protein 2/3 complex subunit 5)
- HID1 (HID1 domain containing)
- PBRM1 (polybromo 1)
- LTF (lactotransferrin)
- PRPF38B (pre-mRNA processing factor 38B)
- PELI1 (pellino E3 ubiquitin protein ligase 1)
- ZMYM4 (zinc finger MYM-type containing 4)
- CWF19L2 (CWF19 like cell cycle control factor 2)
- MYH6 (myosin heavy chain 6)
- MYH7 (myosin heavy chain 7)
- MTMR10 (myotubularin related protein 10)
- PHLDB2 (pleckstrin homology like domain family B member 2)
- SELENON (selenoprotein N)
- SRSF2 (serine and arginine rich splicing factor 2)
- GPR161 (G protein-coupled receptor 161)
- DMXL1 (Dmx like 1)
- HSPB6 (heat shock protein family B (small) member 6)
- RASAL2 (RAS protein activator like 2)
- CCDC120 (coiled-coil domain containing 120)
- TCF20 (transcription factor 20)
- GLI2 (GLI family zinc finger 2)
- GLI1 (GLI family zinc finger 1)
- ALKBH5 (alkB homolog 5, RNA demethylase)
- PIP5K1B (phosphatidylinositol-4-phosphate 5-kinase type 1 beta)
- PRKAR2B (protein kinase cAMP-dependent type II regulatory subunit beta)
- ZNF337 (zinc finger protein 337)
- DSP (desmoplakin)
- LIMCH1 (LIM and calponin homology domains 1)
- ATRX (ATRX chromatin remodeler)
- AFAP1L2 (actin filament associated protein 1 like 2)
- ANKRD33B (ankyrin repeat domain 33B)
- SLC6A15 (solute carrier family 6 member 15)
- GRK7 (G protein-coupled receptor kinase 7)
- DAPK2 (death associated protein kinase 2)
- GPR15 (G protein-coupled receptor 15)
- CDCA2 (cell division cycle associated 2)
- SRSF10 (serine and arginine rich splicing factor 10)
- DDA1 (DET1 and DDB1 associated 1)
- CAMKK1 (calcium/calmodulin dependent protein kinase kinase 1)
- FHOD3 (formin homology 2 domain containing 3)
- SORBS1 (sorbin and SH3 domain containing 1)
- BOK (BCL2 family apoptosis regulator BOK)
- SAFB (scaffold attachment factor B)
- XRCC5 (X-ray repair cross complementing 5)
- DONSON (DNA replication fork stabilization factor DONSON)
- SPATA13 (spermatogenesis associated 13)
- NSD2 (nuclear receptor binding SET domain protein 2)
- NHSL3 (NHS like 3)
- HSD17B11 (hydroxysteroid 17-beta dehydrogenase 11)
- SLC14A2 (solute carrier family 14 member 2)
- PTPN7 (protein tyrosine phosphatase non-receptor type 7)
- CDC25B (cell division cycle 25B)
- RALY (RALY heterogeneous nuclear ribonucleoprotein)
- PYGB (glycogen phosphorylase B)
- PYGL (glycogen phosphorylase L)
- POLB (DNA polymerase beta)
- RASGRF1 (Ras protein specific guanine nucleotide releasing factor 1)
- POLR1E (RNA polymerase I subunit E)
- MAP3K2 (mitogen-activated protein kinase kinase kinase 2)
- LGALS3 (galectin 3)
- NCAPH (non-SMC condensin I complex subunit H)
- RBSN (rabenosyn, RAB effector)
- LRRFIP2 (LRR binding FLII interacting protein 2)
- RGS18 (regulator of G protein signaling 18)
- SRRM2 (serine/arginine repetitive matrix 2)
- PKD2 (polycystin 2, transient receptor potential cation channel)
- KCNK9 (potassium two pore domain channel subfamily K member 9)
- KCNK3 (potassium two pore domain channel subfamily K member 3)
- RNF19A (ring finger protein 19A, RBR E3 ubiquitin protein ligase)
- STK11IP (serine/threonine kinase 11 interacting protein)
- RELCH (RAB11 binding and LisH domain, coiled-coil and HEAT repeat containing)
- RAP1GAP2 (RAP1 GTPase activating protein 2)
- SLC24A3 (solute carrier family 24 member 3)
- ZFP36L1 (ZFP36 like 1 zinc finger CCCH-type)

Gene list: CK1A2
casein kinase 1, alpha 1-like.  (NCBI Entrez Gene Database, 122011)
